Condensed nuclear chromosome outer kinetochore
Homo sapiens, Enrichr library Jensen COMPARTMENTS

Set type: proteins located in a subcellular compartment
Resource: http://compartments.jensenlab.org/

Genes (59):
ACE, AGO1, AGTR1, APTX, AURKB, BCAS2, BUB1, CAMKMT, CDC7, CDIPT, CDT1, CENPA, CENPC, CENPS, CIB3, CKAP5, CLASRP, CYP11B2, DBF4, DDB2, DEFB4A, DLGAP5, DNAI1, ESD, GNPTAB,
H2BC21, HHEX, HRH2, INCENP, ITK, KCNN3, KIF15, KIF17, KIF2C, KNL1, MAP3K5, MLN, NDC80, NUF2, NUFIP1, PHLDA2, PPP1R7, RBBP8, RHAG, RNF20, SETD1A, SGCD, SKA1, SKA2, SKA3,
SLC5A7, SMAD5-AS1, SMDT1, SPC24, STIP1, TCAP, TEX101, TFPI, TTK
